# Bare lymphocyte syndrome 2

Organism: Homo sapiens
Source: DisGeNET, curated associations
Class: Disease or Syndrome

Associated genes (4):
- RFXANK (regulatory factor X associated ankyrin containing protein): score 0.73; CTD, ORPHANET, UNIPROT; 4 papers
- CIITA (class II major histocompatibility complex transactivator): score 0.72; CTD, ORPHANET, UNIPROT; 5 papers
- RFXAP (regulatory factor X associated protein): score 0.64; CTD, ORPHANET; 0 papers
- RFX5 (regulatory factor X5): score 0.61; CTD, ORPHANET, UNIPROT; 1 papers

UMLS: C2931418
